Organism: Homo sapiens
Source: MSigDB 2026.2.Hs, Human Phenotype Ontology

Members (33):
POGZ, SHOC2, FANCD2, PAN2, JAG1, PIGL, SUCLG1, KDM6A, RTTN, EMILIN1, MAPK1, OTUD5, LAMA3, SIX1, FANCA, IARS1, TP63, TNXB, KMT2D, FANCE, DHCR7, EYA1, COL18A1, WSB2, MED16,
FANCC, LAMC2, PIGA, PIGY, TELO2, PIGN, LAMB3, PSMC1

Set: HP_ABNORMAL_RENAL_COLLECTING_SYSTEM_MORPHOLOGY
Abnormal renal collecting system morphology. An abnormality of the renal collecting system. [https://orcid.org/0000-0002-0736-9199]
Exact source: HP:0004742
